Organism: Mus musculus (genes given as human orthologs)
Source: Harmonizome dataset MPO Gene-Phenotype Associations
Set type: phenotype
Association: gene-phenotype associations from phenotyping studies of knockout mice
Measurement: association by various assays depending on phenotype

Genes (1333):
AAAS, ABCA1, ABCA2, ABCB11, ABCC10, ABCC4, ABCC9, ABL1, ABL2, ACACB, ACAP3, ACE, ACHE, ACOT13, ACOX1, ACP2, ACSL3, ACSL4, ACTA1, ACTB, ACTG1, ACTN4, ADA, ADAM17, ADAM22,
ADAMTS1, ADCY3, ADCYAP1, ADCYAP1R1, ADD1, ADGRF5, ADH1C, ADH5, ADH7, ADIPOQ, ADK, ADRA2B, ADRB2, AEBP1, AFG3L2, AFM, AGER, AGR2, AGRP, AGT, AGTR1, AHCYL1, AHI1, AHNAK, AHR,
AIFM1, AIRE, AIRN, AKAP6, AKAP9, AKR1B1, AKT1, AKT2, ALDH5A1, ALOXE3, ALPL, ANGPTL2, ANK1, ANK2, ANKH, ANKRD11, ANKS1B, ANO1, ANP32B, ANXA1, ANXA2, AP1G1, AP3S2, APBA2, APC,
APLN, APLNR, APLP1, APOBEC2, APOE, APP, APRT, AQP1, AQP11, AQP2, AQP5, AR, ARAF, ARCN1, ARHGAP1, ARID4A, ARID5B, ARIH2, ARL6IP5, ARPC2, ARPC3, ARRDC3, ARSB, ASL, ASNS,
ASPA, ASPM, ASXL1, ASXL2, ATE1, ATF2, ATF4, ATF5, ATG7, ATM, ATN1, ATP1A3, ATP2A2, ATP2B2, ATP5F1A, ATP6V0A4, ATP7A, ATP7B, ATP8A2, ATR, ATRX, ATXN1, ATXN1L, ATXN2, ATXN7,
AVPR2, B3GALT2, B4GALT1, BACE1, BAG3, BAMBI, BARHL2, BARX2, BASP1, BAX, BAZ1B, BBS4, BCAT2, BCKDK, BCL2, BCL6, BCR, BCS1L, BDNF, BGN, BHLHA15, BHLHE22, BHMT, BMAL1, BMP2,
BMP4, BMP5, BMP6, BMP7, BNIP3L, BRAF, BRCA1, BRCA2, BRPF1, BSCL2, BSG, BSX, BTD, BTK, BTRC, BUB1B, C1GALT1, C3, CACNA1A, CACNA1D, CACNA2D2, CACNB4, CACNG2, CADM1, CADPS2,
CAMK4, CAPN3, CAPN7, CASQ1, CASR, CAV1, CAVIN3, CBL, CBS, CBX5, CBX6, CBY1, CC2D1A, CCDC88A, CCKBR, CCL13, CCNB2, CCND1, CCR10, CCR2, CD151, CD200, CD36, CD74, CDK2,
CDK4, CDK5RAP2, CDK6, CDKAL1, CDKN1A, CDKN1C, CDKN2C, CDO1, CDX2, CEBPA, CELF1, CELSR1, CENPB, CEP290, CERK, CERS1, CERS3, CFL2, CFTR, CGA, CHD1, CHD2, CHD7, CHN1, CHRM2,
CHRM3, CHRM4, CHRNA3, CHRNE, CHST14, CHTF18, CIDEB, CISD2, CIT, CKS1B, CLCF1, CLCN1, CLCN3, CLCN7, CLDN1, CLDN7, CLEC16A, CLIC4, CLIP2, CLK1, CLPS, CLSTN3, CLTRN, CMKLR2, CNGB1,
CNIH1, CNOT3, CNP, CNR1, CNTN1, CNTNAP1, COL10A1, COL12A1, COL19A1, COL1A1, COL1A2, COL2A1, COL4A3, COL4A4, COL4A5, COL5A2, COL5A3, COL6A3, COL7A1, COMP, COP1, COPS5, COQ9, COX6A1, CPAP,
CPT1C, CRBN, CREBBP, CRH, CRKL, CSF1, CSF1R, CSGALNACT1, CSNK1D, CSRP3, CST6, CTNNA2, CTSC, CTSD, CTSF, CTSK, CTSV, CTTN, CUL4B, CUL7, CUL9, CUX1, CXCL14, CYBB, CYCS,
CYLD, CYP20A1, CYP27B1, DAAM2, DAB1, DACT3, DAGLA, DBI, DBN1, DBNL, DCR, DDR2, DDX52, DEDD, DEGS1, DERL2, DGAT1, DGAT2, DHCR24, DIO2, DKK2, DLG2, DLG4, DLK1, DLL1,
DMBX1, DMD, DNAJA1, DNAJC19, DNAJC3, DNAJC5, DNAJC6, DNASE1L2, DNM3OS, DOCK7, DOK1, DPP4, DRD1, DRD2, DSC1, DSE, DSG3, DSG4, DST, DUOX2, DUSP1, DUSP6, DYM, DYRK1A, E2F1,
E2F3, E2F4, EBF2, EBP, EDA, EDARADD, EDN2, EDNRB, EEF1A2, EGFR, EGLN1, EGR1, EGR2, EHD1, EIF2AK3, EIF3M, EIF4EBP1, EIF4H, EIF6, ELF3, ELK4, ELMOD1, ELOVL4, ENG, ENPP1,
ENTPD5, EPC1, EPCAM, EPG5, EPS8L1, ERBB3, ERCC1, ERCC2, ERCC4, ERCC6, EREG, ERVFRD-1, ESAM, ESR1, ESRRA, ESYT3, ETS1, ETV5, EVX2, EWSR1, EYA3, EYA4, EZR, F3, FADS2,
FAH, FAM20C, FANCA, FANCD2, FBLN1, FBXO11, FBXW8, FCGR2B, FEZ1, FFAR2, FFAR3, FGF10, FGF14, FGF23, FGF8, FGFR2, FGFR3, FGFR4, FHL1, FIG4, FIGN, FKBP4, FKBP8, FKRP, FLNB,
FLT3, FOS, FOXA1, FOXB1, FOXJ1, FOXL2, FOXN1, FOXP2, FOXP3, FSHR, FTO, FUOM, FUS, FZD4, FZD9, G0S2, G6PC3, GABBR1, GABBR2, GABRA1, GAD2, GAL, GALC, GAMT, GAN,
GAP43, GARS1, GATA2, GATM, GBA1, GBP3, GCK, GDF15, GDF5, GDF6, GFAP, GFI1, GFRA2, GGA1, GGA3, GHR, GHRH, GHRHR, GHSR, GIGYF2, GIMAP1-GIMAP5, GIPC1, GIT1, GJA1, GJB1,
GLB1, GLG1, GLP1R, GLRA1, GNA11, GNAI2, GNAO1, GNAS, GNAZ, GNB5, GNE, GNG3, GNPAT, GNPTAB, GNRH1, GOLM1, GPAM, GPD2, GPER1, GPI, GPR132, GPR22, GPR50, GPR85, GPSM1,
GPX1, GRB10, GRB14, GRIA2, GRIA3, GRIA4, GRID1, GRIK1, GRIK2, GRIN1, GRIN2D, GRIN3B, GRM1, GRM5, GSTZ1, GSX1, GTF2IRD1, GUCY1B1, H19, H6PD, HADH, HADHB, HAGLR, HAMP, HAP1,
HAX1, HCN2, HCN4, HDAC2, HDAC4, HELLS, HELT, HERC3, HEXA, HEXB, HIF1AN, HINT1, HIP1, HIPK2, HK2, HMGA1, HMGA2, HMGB1, HMOX1, HMX1, HMX3, HNF1A, HNRNPD, HOXA9, HOXC13,
HOXD13, HP1BP3, HPRT1, HR, HRC, HRH1, HS6ST1, HSD17B4, HSF1, HSPG2, HTR2B, HTR2C, HTR3A, HTR6, HTRA2, HTT, HYDIN, IBSP, ID2, ID4, IDS, IFRD1, IGF1, IGF1R, IGF2,
IGF2BP1, IGFALS, IGFBP4, IGHMBP2, IKBKE, IKBKG, IKZF2, IL10, IL15, IL1R1, IL1RN, IL2, IL22, IL2RA, IL2RB, IL4R, IL6, IL6ST, IMMP2L, ING1, INHA, INHBA, INPP4A, INPP5D, INPPL1,
INS, INSIG1, INSR, INVS, IRS1, IRS2, IRS4, ITGA11, ITGB1, ITGB1BP1, ITPA, ITPRID2, ITSN1, JAK1, JUN, JUND, KALRN, KAT2A, KAT6A, KAT6B, KCNA2, KCNA3, KCNJ10, KCNJ11, KCNJ12,
KCNJ16, KCNJ6, KCNK5, KCNMA1, KCNQ1, KCNQ1OT1, KDM4D, KEAP1, KHDRBS1, KIF14, KIF26A, KISS1, KISS1R, KIT, KITLG, KL, KLB, KLF3, KLF7, KMT2A, KMT2E, KMT5B, KRT1, KRT10, KRT16,
KRT6B, KRT8, KY, L1CAM, LAMA2, LAMA3, LAMA4, LAMB2, LAMP2, LARGE1, LASP1, LATS1, LDB3, LEPR, LGI1, LGI4, LGMN, LGR4, LHCGR, LHX3, LHX8, LIF, LIFR, LIG1, LIG4,
LIN28A, LIN7C, LIPA, LIPE, LIPI, LMF1, LMNA, LMNB1, LMO7, LOC102724788, LPIN1, LRIG1, LRIG2, LRP5, LRP6, LRRC7, LRTOMT, LSAMP, LTB, LTBP1, LTBP3, LTN1, LUM, MACROD2, MAD2L2,
MAFG, MAGEL2, MAGOH, MAML1, MAN2B1, MAP1B, MAP2, MAP2K2, MAPK8, MAPKAPK2, MAPKBP1, MAPT, MARCHF9, MARK2, MARK3, MASP1, MATN3, MBD5, MC4R, MCHR1, MCOLN1, MCPH1, MCU, MDM2, ME1,
MECOM, MECP2, MED30, MEFV, MEG3, MEST, MFSD2A, MGP, MIB2, MIER1, MIGA2, MIR140, MIR205, MIR96, MKKS, MMP14, MMP7, MMUT, MPV17, MPZL3, MRO, MSI2, MSTN, MT-CO1, MTERF2,
MTF2, MTHFR, MTM1, MTMR2, MTOR, MTRR, MUSK, MYC, MYH1, MYH11, MYH4, MYL11, MYO5A, MYO6, MYO7A, MYOZ1, MYSM1, NACA, NAGLU, NAGS, NAV2, NBEA, NBN, NCAM1, NCOA2,
NCOA3, NCOR1, NCOR2, NDFIP1, NDUFS4, NDUFS6, NEB, NEDD4, NEGR1, NEU1, NEURL2, NEUROD2, NEUROD4, NEUROG3, NFE2L2, NFIL3, NFIX, NFKB2, NFKBIA, NGF, NHERF4, NIPBL, NKX2-3, NLRC3, NLRP3,
NLRX1, NME1, NMUR2, NOD2, NODAL, NOS1, NOS3, NOTCH3, NOX3, NPAS3, NPC1, NPC2, NPPC, NPR2, NPR3, NPTN, NPY, NPY2R, NPY4R, NPY6RP, NQO1, NR1D1, NR1H4, NR2C2, NR2E1,
NR3C2, NR5A1, NRAS, NRCAM, NRG1, NRG2, NRN1, NRXN2, NSDHL, NSUN2, NTF3, NTRK2, NTS, NXN, OCA2, OPA3, ORAI1, OSTM1, OTC, OTP, OTUD7B, OTX1, OVOL1, OXR1, P2RX7,
PA2G4, PANK2, PAPPA, PAPPA2, PARK7, PARL, PARP1, PARVB, PATZ1, PAX5, PAX7, PCDH18, PCMT1, PCNA, PCSK1, PCSK1N, PDE10A, PDE4D, PDE6B, PDLIM7, PDPK1, PDSS2, PDX1, PDYN, PEA15,
PEDS1, PEG3, PER1, PER2, PEX1, PEX11B, PEX13, PEX5, PEX7, PFDN1, PFN1, PGLYRP1, PGLYRP2, PGLYRP3, PGLYRP4, PHEX, PHF2, PHOSPHO1, PHOX2A, PHYH, PI4K2A, PICALM, PIK3C2A, PIK3CA, PIK3CG,
PIKFYVE, PIN1, PINK1, PIP4K2B, PITPNA, PITX3, PKD1, PKNOX1, PKP3, PLA2G1B, PLA2G4A, PLA2G6, PLAGL2, PLAU, PLCB1, PLEC, PLG, PLIN2, PLP1, PLPPR4, PLVAP, PMCH, PNPLA8, PNRC2, POLG,
POLR2A, POPDC2, POR, POSTN, POU2AF1, POU4F3, PPARG, PPARGC1A, PPARGC1B, PPIB, PPP1R13B, PPP1R13L, PPP1R3B, PPP1R9B, PPP3CA, PPP3CB, PPP5C, PRCP, PRDM4, PRDX3, PREP, PREX1, PREX2, PRF1, PRKAB1,
PRKACA, PRKAR2B, PRKCD, PRKCH, PRKDC, PRKG2, PRKN, PRKRA, PRLR, PRMT3, PROKR2, PRSS8, PRX, PSAP, PSEN1, PTF1A, PTGES3, PTGS2, PTHLH, PTP4A2, PTP4A3, PTPN1, PTPN11, PTPN14, PTPN6,
PTPRD, PTPRS, PTRH2, PTTG1, PUM1, PURA, RAB27A, RAB6B, RAB8A, RAD18, RAD50, RAF1, RAG2, RAI1, RAMP3, RANBP1, RAPGEF3, RARB, RARG, RASD2, RASGRF1, RASSF2, RB1, RBL1, RBM4,
RC3H1, RC3H2, RCAN1, RCAN2, RECQL4, RELB, RELN, REN, RERE, RET, RETREG3, REV1, RGN, RGS10, RGS4, RGS5, RGS7, RHBDF1, RHCG, RHOBTB3, RIGI, RIPK1, RLN1, RLN3, RMI1,
RND3, RNF213, RNF8, ROCK2, RORC, RPL24, RPL27A, RPL29, RPL38, RPS6KA3, RPS6KB1, RRM2B, RSPH1, RUNX1, RUNX1T1, RUNX2, RUNX3, RYK, RYR1, RYR2, SACK1G, SAFB, SAMD4A, SBNO2, SCGB1A1,
SCN1A, SCN2A, SCN4A, SCN8A, SCNN1B, SCNN1G, SCYL1, SELE, SELENOP, SELP, SEMA3A, SEPTIN8, SERINC1, SERP1, SERPINE1, SERPINI2, SERTAD2, SETD5, SFRP1, SFRP2, SFTPC, SFTPD, SGCG, SGMS1, SGPL1,
SH2B1, SH3GL2, SH3PXD2B, SHANK2, SHANK3, SHARPIN, SHH, SHOX2, SIAH1, SIDT2, SIK3, SIRPA, SIRT1, SIRT6, SIRT7, SIX1, SKIL, SKP2, SLC10A2, SLC11A2, SLC12A1, SLC12A2, SLC12A6, SLC12A7, SLC13A1,
SLC13A5, SLC14A1, SLC14A2, SLC17A5, SLC17A7, SLC18A2, SLC19A1, SLC19A3, SLC20A2, SLC24A4, SLC25A12, SLC25A21, SLC25A4, SLC26A3, SLC26A5, SLC27A4, SLC27A5, SLC29A1, SLC2A2, SLC2A8, SLC2A9, SLC30A4, SLC30A5, SLC30A7, SLC34A1,
SLC35C1, SLC37A4, SLC38A10, SLC39A14, SLC3A1, SLC40A1, SLC4A1, SLC4A10, SLC4A4, SLC5A1, SLC5A2, SLC6A1, SLC6A19, SLC6A2, SLC6A3, SLC6A5, SLC6A6, SLC6A8, SLC6A9, SLC7A1, SLC7A10, SLC7A7, SLC9A1, SLIT3, SLITRK1,
SLITRK6, SLX4, SMAD7, SMARCAD1, SMARCAL1, SMC3, SMOC1, SMPD1, SMS, SNAP25, SNRPN, SNX27, SNX5, SOCS1, SOCS3, SOCS6, SOCS7, SOD2, SOS1, SOX3, SOX8, SP4, SP6, SPG7, SPINK1,
SPPL3, SPR, SPRED1, SPRED2, SPRN, SPRY4, SPTBN4, SRC, SRSF4, SSTR5, ST14, STAR, STARD13, STARD4, STAT3, STAT5B, STK36, STK40, STRA6, STRBP, STUB1, STX11, STX1A, SULF2, SURF1,
SYNE1, SYPL2, SYT2, SYTL1, SYTL4, TARBP2, TAX1BP1, TBC1D1, TBXT, TCF4, TCF7L2, TCIRG1, TENM4, TERC, TERT, TET2, TFR2, TG, TGFB1, TGFB2, TGFBI, TGM1, TH, THBS4, THOC1,
THRA, THRB, TIMP1, TIMP3, TIPE2, TKT, TLR2, TLR4, TMEFF2, TMEM119, TMEM68, TNF, TNFRSF11A, TNFSF11, TNIK, TNIP1, TNKS2, TNNT3, TNS3, TP53, TP53BP1, TP73, TPH2, TPMT, TPO,
TPP2, TPST1, TRAF2, TRAF3, TRAF4, TRAF6, TRAFD1, TRAM2, TRAT1, TRIB1, TRIB2, TRPC3, TRPV2, TRPV5, TSHR, TSLP, TSN, TTC7A, TTC8, TTLL1, TTLL4, TTN, TUBA1A, TUSC2, TUT4,
TWIST2, TWSG1, TYRP1, UBE2A, UBE3A, UBE3B, UBR1, UBR3, UCHL1, UCHL3, UCP1, UGT8, UMOD, UNC5C, UNC79, USH1C, USP1, USP14, USP24, UTF1, VCP, VDR, VEGFA, VGF, VIPR1,
VIPR2, VLDLR, VPS54, VTI1B, WASF1, WDR37, WFS1, WHRN, WNT2, WNT3, WWOX, WWTR1, XDH, XIRP1, XIRP2, XPA, XPNPEP1, XRCC6, ZBTB20, ZC3HC1, ZCCHC14, ZDHHC13, ZDHHC17, ZFAND5, ZFHX3,
ZFP36, ZFX, ZIC1, ZIC4, ZIC5, ZMPSTE24, ZNF148, ZNF423

Gene set: decreased total tissue mass
decreased physical bulk or volume of the body including lean body mass, fat body mass, and bone tissue (Mammalian Phenotype Ontology, MP_0012322)
Link: http://www.informatics.jax.org/searches/Phat.cgi?id=MP:0012322
